# MNX1 (motor neuron and pancreas homeobox 1)

Organism: Homo sapiens
Source: ChEA3 tissue library, endocrine glands
Content: genes co-expressed with the factor in samples of this tissue

Co-expressed genes (300):
LHX3, FEN1P1, RP11-561O4.1, NOX3, SLC17A1, TERT, TEX19, RP11-744H18.1, RPSAP70, OR10H1, CTC-490E21.12, CYP2G2P, CROCCP5, CTA-85E5.6, RP11-163O19.3, RPL12P44, RP11-492C2.1, ACTBP7, RGS9BP, SF3A3P2, GOLGA6B, KIF18BP1, TMEM252, RP11-173M1.5, CDH4,
OR2A5, TBC1D3P6, RP5-850E9.3, LMX1A, TTLL13, RP11-5P18.10, MYRFL, RP11-740N7.4, ENPP7P14, THAP12P8, USP17L8, CYP4F2, TRIM67, RP11-66N5.2, DNAJA1P5, RP13-75G22.1, OPALIN, PAX2, PIGZ, NPIPB9, OR4G2P, SLC10A5, RP11-681L4.2, CHCHD4P3, LCE5A,
MYH16, RP11-34H11.3, HSFX2, ATOH1, RP11-10F11.2, ALG1L7P, RP11-629O4.1, CBX2, PPIL1P1, NCLN, RP11-636N17.1, USP17L23, NECAP1P1, PVALEF, AL590762.7, C8orf74, LTO1P1, NENFP2, CST9, DGAT2L7P, MRPL40P1, EIF4BP4, RP11-109L13.5, RP11-47A17.2, ADAMTS7P3,
FAM27E2, RP11-815J4.7, OR52E1, EVX2, CACNG5, MRPL2P1, RP11-116B19.2, MICC, CSTP2, AF146191.8, LRRC37A12P, VN1R96P, CPNE7, FAM197Y9, DEFB127, RP11-419M24.1, CTD-2195M18.2, CYP4F9P, MSMB, ARSLP1, GPR101, RP11-140C5.3, SDR42E1P1, RP11-54C4.2, CH17-128G5.1,
FOSL1P1, IMPDH1P6, CYP26A1, RP11-747I9.1, DNAI2, IZUMO1R, RP11-791G16.5, RP11-182E14.1, ADAM21P1, RP1-305G21.1, CTC-447K7.1, ACTL9, TRBV6-1, OR2A12, POM121L2, LL0XNC01-116E7.5, IGLVV-58, AC105342.1, BTBD6P1, TMEM82, ABCG8, SLC7A5, TBC1D29P, RFPL3, RP11-313I2.10,
PPP1R2P4, SPACA5B, RP11-228M15.1, RP11-483E23.3, RP11-101B14.1, IGLVI-38, USP17L27, USP17L28, USP17L29, USP17L30, OR5M4P, RP11-1100L3.4, HAUS1P2, NKX2-5, TRPC3, OR5D18, USP17L5, C4orf50, IGHVIII-11-1, RP11-266L9.3, KRT8P47, PABPC1P5, RP11-12L8.2, GARIN1A, RP11-211A18.2,
VDAC1P3, HNRNPA1P58, ZIC2, KATNBL1P2, SDR42E1P4, CLEC4M, WWTR1, GAPDHP54, RP11-440D17.5, AC005014.5, GRM5, OR7E148P, OR6M2P, SNRPFP2, RP11-1084J3.1, KRT17P2, RP1-153P14.3, KRT81, SMARCE1P5, RP11-1084J3.3, GOLGA2P2Y, MCCD1P2, RP11-9E13.4, PTBP1P, ZNF285BP,
PGLYRP4, TRIM50, TMEM89, KRT18P8, UNC93B4, GBX2, GS1-304P7.2, ABCC12, BTBD18, TSEN15P1, KIF18B, NYX, RP11-1166P10.1, RP11-379K17.5, RP11-679I18.4, SLC17A3, KIAA0319, KIF2B, RP11-1217F2.17, MGAT5B, SDR42E1P2, RP11-292I17.1, RP5-1136G13.1, MROH3P, AC013403.13,
CTBP2P7, SPMAP1, RP11-355B11.1, BCO1, IRAK1, TRIM60P15, CYP4F34P, FAM166AP10, RP11-170N16.1, MTND6P6, RANGAP1, MRPS6P4, CCT4P1, AC023274.6, RP11-588L15.1, LY6K, PDX1, MARK2P13, SPATA31D2P, AADACL3, RP11-503I22.2, ZSWIM5P1, OR1G1, RPSAP62, RP11-546B8.6,
ACTR3BP2, REXO1L4P, PLA2G2F, CTD-2126E3.5, CTC-499B15.1, OR52B3P, OIT3, ESRRAP1, PADI6, RP11-504E21.1, AZGP1P2, ENO1P2, OR7E15P, SLC22A12, RP11-366M4.8, RP11-597A11.4, TAS2R62P, NLE1, PPP1R26P2, FAM166AP3, PPP1R26P5, GABRR3, PUDPP1, SPPL2C, KCTD9P2,
OR6B1, RP11-366M4.18, RP11-378I6.2, RP11-160C18.2, ZSWIM5P2, RP11-147B8.4, TSPY3, TSPY2, CFHR5, VAX1, RP11-85L21.5, VN1R76P, BNIP5, TTLL4, OR51F3P, RPL31P52, RP11-561N12.5, RP11-347H15.2, RP11-126O22.6, CTC-360J11.7, PSMD11, OR8D4, KRTAP5-8, GAGE10, OR8K5,
SPMIP7, EPX, ASNSP6, TTLL12, TSPY8, SRIP1, FRG2LP, IFNA4, OR10K1, CLUHP5, CTD-3187F8.15, IGKV1OR2-2, AC136616.1, TP53TG3E, ACE3P, NPIPB15, NPAS4, OR4K14, CTC-571O20.1, RP11-460I13.6, RP11-368M16.10, LPCAT2BP, AK4P2, PYHIN5P, TMCO5A
